Gene list: Heat shock protein complex
Species: Homo sapiens
Database: Harmonizome dataset CM4AI U2OS Cell Map Protein Localization Assemblies
Set type: biological term
Association: protein-biological term associations from integrated AP-MS interactions and IF imaging
Measurement: association by data aggregation

Genes (9):
EDRF1, HSPBP1, SNUPN, HSPH1, STIP1, BAG3, HSPA4, UBAP2, DNAJB4
